# regulation of microtubule-based movement

Organism: Homo sapiens
Source: Harmonizome dataset GO Biological Process Annotations 2023
Set type: biological process
Association: gene-biological process associations from curated gene annotations
Measurement: association by literature curation

Any process that modulates the rate, frequency, or extent of microtubule-based movement, the movement of organelles, other microtubules and other particles along microtubules, mediated by motor proteins. (Gene Ontology, GO_0060632)

Genes (12):
- DYNLT2B (dynein light chain Tctex-type 2B)
- MAP2 (microtubule associated protein 2)
- LAMP1 (lysosome associated membrane protein 1)
- CFAP298 (cilia and flagella associated protein 298)
- APEX1 (apurinic/apyrimidinic endodeoxyribonuclease 1)
- TTC21B (tetratricopeptide repeat domain 21B)
- HDAC6 (histone deacetylase 6)
- CLXN (calaxin)
- DRC2 (dynein regulatory complex subunit 2)
- IGBP1 (immunoglobulin binding protein 1)
- CRNN (cornulin)
- NEFH (neurofilament heavy chain)

Link: http://amigo.geneontology.org/amigo/term/GO_0060632
